Disease: pancreatic mucinous cystadenoma
Species: Caenorhabditis elegans
Database: Alliance of Genome Resources disease annotations
Identifier: DOID:7235
Synonyms: pancreatic mucinous cystic neoplasm
Parent terms: is a pancreatic cystadenoma
Evidence codes: IEA electronic annotation

Associated genes (1):
- let-60 (Ras protein let-60): implicated via orthology, IEA based on KRAS (Hsa)
